# CHTF18

Organism: Homo sapiens
Source: miEAA, NPInter precursor

microRNAs (4):
hsa-mir-107, hsa-mir-122, hsa-mir-29c, hsa-mir-6838
